Organism: Sus scrofa
Source: Gene Ontology annotations
Aspect: biological process
Evidence codes: IBA biological aspect of ancestor; IEA electronic annotation

Genes annotated directly: involved in, IEA (48):
CNTNAP4, EIF4EBP2, WNT3A, SYP, CAMKV, GABRR1, CACNA1A, SHANK1, AKAP7, ITGB1, NPTN, P2RX3, LRFN2, RPS6KB1, ADCY1, TNR, ARHGAP44, NTNG2, RTN4, ARC, PRKN, GRIN2A, PAFAH1B1, CDKL5, DGKB,
GRIN2C, PRKAR2B, EPHB1, SYNGAP1, CHRNA7, CACNA1B, GLRA2, BAIAP3, PRKAR1B, BACE1, LRRK2, CX3CR1, TUBB2B, EPHA7, GPER1, PTN, SYNGR1, RGS14, SLC6A6, FYN, MAPK3, PLPPR4, CDH11

Genes annotated directly: involved in, IBA (23):
- GRIA1 (glutamate ionotropic receptor AMPA type subunit 1)
- CPLX2 (complexin 2)
- LRRC4 (leucine rich repeat containing 4)
- CPLX3 (complexin 3)
- BDNF (brain derived neurotrophic factor)
- GRIA4 (glutamate ionotropic receptor AMPA type subunit 4)
- GRIA3 (glutamate ionotropic receptor AMPA type subunit 3)
- GRIN3A (glutamate ionotropic receptor NMDA type subunit 3A)
- NGF (nerve growth factor)
- NTF4 (neurotrophin 4)
- NXPH2 (neurexophilin 2)
- DLGAP4 (DLG associated protein 4)
- NTF3 (neurotrophin 3)
- CPLX1 (complexin 1)
- DLGAP1 (DLG associated protein 1)
- GRID1 (glutamate ionotropic receptor delta type subunit 1)
- NLGN3 (neuroligin 3)
- NXPH3 (neurexophilin 3)
- GRIK5 (glutamate ionotropic receptor kainate type subunit 5)
- GRIK3 (glutamate ionotropic receptor kainate type subunit 3)
- GRIN3B (glutamate ionotropic receptor NMDA type subunit 3B)
- CPLX4 (complexin 4)
- GRID2 (glutamate ionotropic receptor delta type subunit 2)

Genes annotated directly: involved in, IBA; IEA (10):
ARRB2, BCR, BTBD9, DLGAP3, GRIK2, IQSEC2, LRRC4C, NXPH1, NXPH4, PXK

Further genes annotated to more specific terms (186):
NALCN, MIR324, CAMK2D, GRM3, APOE, ADRB2, MIR320, CACNG5, DGKI, NCDN, CAMK2G, INA, CYP46A1, CACNG4, SLC7A10, PLAT, SYT2, MCTP1, SHISA9, DVL1, SLC38A1, CNRIP1, F2R, RASGRF2, GRIN2B,
VGF, NETO1, GPR151, ZDHHC3, MCTP2, CNR2, CHRNA3, PLCL2, ADIPOQ, SNAPIN, C22orf39, RAB3A, CACNG8, SYT5, SLC24A2, SCT, SNX14, CHRNA6, FMR1, FBXO45, SORCS2, NTRK2, NGFR, IGSF21, FXR2,
MAPK8IP2, DRD1, LGI1, MIR421, YWHAH, BEST1, ACE, OXTR, TSPOAP1, WNT7A, USP46, EPHA4, LZTS1, CACNG3, SYT13, DTNBP1, HCRT, CHRNB3, EPHB2, CUX2, SQSTM1, SV2B, GHSR, CBLN4, COLQ,
BDKRB2, AGER, CDC20, SLC4A10, CHRNA5, FAAH, RAP1A, MAP1A, NEUROD2, STX4, ATAD1, CCR2, JPH4, GRM5, SLC8A3, NEFL, KCTD13, GIPC1, DRD3, SV2C, SORCS3, CHRM2, ADGRB1, MIR545, APP,
MYO6, CHRD, CALB2, NLGN1, PRRT2, HIP1, TMEM108, ADRA2A, MIR342, C1QL2, GRM4, ATF4, MEF2C, CCL2, PNKD, FXR1, SLC24A1, SLC1A1, GGCX, SLITRK5, RNF167, GRM7, ATG5, CSPG5, CACNG7,
DRD2, OPHN1, GRM6, APBA2, CRHR1, SHISA8, KCNB1, GRIN2D, JPH3, AKAP5, MIR95, FLOT1, NPAS4, HOMER3, CHRNA4, NRXN3, SYT8, RASGRF1, LAMP5, RIMS3, BGLAP, MPP2, NSMF, NPS, CALHM2,
CHRNA1, GRM1, ADORA2B, HOMER2, CBLN2, TRIO, NFATC4, ACP4, DCC, RAB5A, WNT5A, SYT1, VPS18, PRKCG, CHRNA2, CLN3, TNF, TMEM25, PMCH, C1QL4, GRM8, SYT12, KIF5B, CAMK2B, PLCL1,
TYROBP, GPR158, C1QL3, C1QL1, PREPL, ABL1, GRM2, NEURL1, RIMS1, CACNG2, BRSK1

GO term: modulation of chemical synaptic transmission
Any process that modulates the frequency or amplitude of synaptic transmission, the process of communication from a neuron to a target (neuron, muscle, or secretory cell) across a synapse. Amplitude, in this case, refers to the change in postsynaptic membrane potential due to a single instance of synaptic transmission.
Identifier: GO:0050804
Synonyms: regulation of chemical synaptic transmission; regulation of synaptic transmission
Parent terms: is a regulation of trans-synaptic signaling
Regulates: regulates chemical synaptic transmission
Child terms with annotated genes: regulation of synaptic transmission, cholinergic (3); regulation of synaptic transmission, dopaminergic (4); regulation of synaptic transmission, GABAergic (13); regulation of neurotransmitter secretion (33); regulation of synaptic plasticity (87); negative regulation of synaptic transmission (9); positive regulation of synaptic transmission (54); regulation of synaptic transmission, glutamatergic (30); regulation of synaptic activity (1); regulation of synaptic transmission, glycinergic (1); modulation of excitatory postsynaptic potential (11); regulation of modification of synapse structure, modulating synaptic transmission (1); postsynaptic modulation of chemical synaptic transmission (11); presynaptic modulation of chemical synaptic transmission (29); regulation of translation at synapse, modulating synaptic transmission (3); trans-synaptic signaling, modulating synaptic transmission (13); regulation of spontaneous synaptic transmission (2); regulation of trans-synaptic signaling by BDNF, modulating synaptic transmission (1); regulation of trans-synaptic signaling by endocannabinoid, modulating synaptic transmission (2); regulation of neuromuscular synaptic transmission (1)
